GO term: fructose metabolic process
Species: Danio rerio
Database: Gene Ontology annotations
Description: The chemical reactions and pathways involving fructose, the ketohexose arabino-2-hexulose. Fructose exists in a open chain form or as a ring compound. D-fructose is the sweetest of the sugars and is found free in a large number of fruits and honey.
Identifier: GO:0006000
Synonyms: fructose metabolism
Parent terms: is a hexose metabolic process
Child terms with annotated genes: fructose biosynthetic process (1)
Aspect: biological process
Evidence codes: IEA electronic annotation

Genes annotated directly (1):
- khk (ketohexokinase): involved in, IEA

Further genes annotated to more specific terms (1):
sord
